Organism: Homo sapiens
Source: Rat Genome Database disease ontology annotations
Evidence codes: EXP inferred from experiment; IAGP association of genotype and phenotype; ISS sequence or structural similarity

Genes annotated directly (1):
- AMER1 (APC membrane recruitment protein 1): EXP from CTD PMID:19079258; IAGP from ClinVar; IAGP from OMIM; 4 more

Disease: osteopathia striata with cranial sclerosis
An osteosclerosis characterized by longitudinal striations of the metaphyses of the long bones, sclerosis of the craniofacial bones, macrocephaly, cleft palate and hearing loss in females and fetal or neonatal lethality in males that has material basis in mutation in the AMER1 gene on chromosome Xq11.
Identifier: DOID:0060886
Synonyms: AMER1-RELATED CONDITION; AMER1-RELATED DISORDERS; hyperostosis generalisata with striations; OSCS; osteopathia striata cranial sclerosis; Robinow-Unger syndrome
Parent terms: is a osteosclerosis
